# negative regulation of serotonin secretion

Organism: Homo sapiens
Source: Gene Ontology annotations
Aspect: biological process
Evidence codes: IDA direct assay; IEA electronic annotation; ISS sequence or structural similarity

Any process that stops, prevents, or reduces the frequency, rate or extent of the regulated release of serotonin.

Genes annotated directly (2):
- LILRB1 (leukocyte immunoglobulin like receptor B1): involved in, IDA PMID:11907092
- HTR1B (5-hydroxytryptamine receptor 1B): involved in, ISS; IEA

Identifier: GO:0014063
Synonyms: down regulation of serotonin secretion; down-regulation of serotonin secretion; downregulation of serotonin secretion
Parent terms: is a regulation of serotonin secretion; is a negative regulation of monoatomic ion transport; is a negative regulation of secretion by cell
Regulates: negatively regulates serotonin secretion
